Phenotype: abnormal spleen red pulp morphology
Species: Mus musculus
Database: Mouse Genome Informatics, Mammalian Phenotype annotations of single-gene genotypes
Description: any structural anomaly of the parenchymatous tissue network of the spleen that consists of loose plates or cords (sinuses) infiltrated with red blood cells where most of the blood filtration occurs and degenerate erythrocytes are removed from the circulation
Identifier: MP:0002356
Synonyms: abnormal splenic red pulp morphology
Parent terms: is a abnormal spleen morphology
Child terms with annotated genes: intermingled spleen red and white pulp (16); increased spleen red pulp amount (53); decreased spleen red pulp amount (12)

Genes whose perturbation gives this phenotype (37):
- Abcc10 (ATP-binding cassette, sub-family C member 10): Abcc10<tm1Eah>/Abcc10<tm1Eah> PMID:21576088
- Abcc4 (ATP-binding cassette, sub-family C member 4): Abcc4<tm1Kruh>/Abcc4<tm1Kruh> PMID:17210706
- Ahr (aryl-hydrocarbon receptor): Ahr<tm1Gonz>/Ahr<tm1Gonz> PMID:9396142
- Alox15 (arachidonate 15-lipoxygenase): Alox15<tm1Fun>/Alox15<tm1Fun> PMID:17043146
- Apcs (amyloid P component, serum): Apcs<tm1Mpe>/Apcs<tm1Mpe> PMID:15147569; Apcs<tm1Mpe>/Apcs<+> PMID:15147569
- Bcl2 (B cell leukemia/lymphoma 2): Bcl2<tm1Sjk>/Bcl2<tm1Sjk> PMID:8402909
- Bmi1 (Bmi1 proto-oncogene, polycomb ring finger): Bmi1<tm1Brn>/Bmi1<tm1Brn> PMID:7926765
- Cacna1a (calcium channel, voltage-dependent, P/Q type, alpha 1A subunit): Cacna1a<tg-6J>/Cacna1a<tg-6J>
- Ccl21a (C-C motif chemokine ligand 21 (serine)): plt/plt PMID:9531599
- Ccne1 (cyclin E1): Ccne1<tm1Clur>/Ccne1<tm1Clur> PMID:18559482
- Ccr7 (C-C motif chemokine receptor 7): Ccr7<tm1Rfor>/Ccr7<tm1Rfor> PMID:10520991
- Cdk6 (cyclin dependent kinase 6): Cdk6<tm1Bbd>/Cdk6<tm1Bbd> PMID:15315761
- Cdkn2a (cyclin dependent kinase inhibitor 2A): Cdkn2a<tm1Rdp>/Cdkn2a<tm1Rdp> PMID:8620534
- Cebpb (CCAAT/enhancer binding protein beta): Cebpb<tm1Vpo>/Cebpb<tm1Vpo> PMID:7744000
- Csf1 (colony stimulating factor 1 (macrophage)): Csf1<op>/Csf1<op> PMID:1262696; Csf1<op>/Csf1<op> PMID:1887865
- Ets1 (Ets proto-oncogene 1, transcription factor): Ets1<tm1.1Dds>/Ets1<tm1.1Dds> PMID:17339335
- Fzd9 (frizzled class receptor 9): Fzd9<tm1Uta>/Fzd9<tm1Uta> PMID:15572594
- Gata1 (GATA binding protein 1): Gata1<tm2Sho>/Gata1<tm2Sho> PMID:11342429; Gata1<tm2Sho>/Y PMID:11342429
- Gdnf (glial cell line derived neurotrophic factor): Gdnf<tm1Rosl>/Gdnf<tm1Rosl> PMID:8657308
- Ifng (interferon gamma): Ifng<tm1Ts>/Ifng<tm1Ts> PMID:9531602
- Itgb2 (integrin beta 2): Itgb2<tm1Bay>/Itgb2<tm1Bay> PMID:8101543
- Jak2 (Janus kinase 2): Jak2<tm1.2Ble>/Jak2<+> PMID:20541703
- Ltb (lymphotoxin B): Ltb<tm1Kpf>/Ltb<tm1Kpf> PMID:9256477; Ltb<tm1Flv>/Ltb<tm1Flv> PMID:9133428
- Man2b1 (mannosidase 2, alpha B1): Man2b1<tm1Psa>/Man2b1<tm1Psa> PMID:10400983
- Mitf (melanogenesis associated transcription factor): Mitf<mi-di>/Mitf<mi-di> PMID:4092923
- Mpig6b (megakaryocyte and platelet inhibitory receptor G6b): Mpig6b<tm1.1Arte>/Mpig6b<tm1.1Arte> PMID:23112346
- Ncoa3 (nuclear receptor coactivator 3): Ncoa3<tm1Jxu>/Ncoa3<tm1Jxu> PMID:16675958
- Nkx2-3 (NK2 homeobox 3): Nkx2-3<tm1Rph>/Nkx2-3<tm1Rph> PMID:10926756
- Nlrp3 (NLR family, pyrin domain containing 3): Nlrp3<tm1Wstr>/Nlrp3<+> PMID:19501001
- Pfdn1 (prefoldin 1): Pfdn1<Gt(GTR1.3)1Rul>/Pfdn1<Gt(GTR1.3)1Rul> PMID:18566413
- Rassf2 (Ras association (RalGDS/AF-6) domain family member 2): Rassf2<tm1Dlim>/Rassf2<tm1Dlim> PMID:22227519
- Rassf5 (Ras association (RalGDS/AF-6) domain family member 5): Rassf5<tm1Kina>/Rassf5<tm1Kina> PMID:15361866
- Rbl1 (RB transcriptional corepressor like 1): Rbl1<tm1Mru>/Rbl1<tm1Mru> PMID:9819431
- Steap3 (STEAP family member 3): Steap3<tm1.1Atel>/Steap3<tm1.1Atel> PMID:18617898
- Tcirg1 (T cell, immune regulator 1, ATPase, H+ transporting, lysosomal V0 protein A3): Tcirg1<tm1Utku>/Tcirg1<tm1Utku> PMID:15294947
- Tpi1 (triosephosphate isomerase 1): Tpi1<rbc19>/Tpi1<rbc19> PMID:29720471
- Trib1 (tribbles pseudokinase 1): Trib1<tm1Aki>/Trib1<tm1Aki> PMID:23515163

Further genes annotated to more specific terms (70):
- Epb41 (erythrocyte membrane protein band 4.1)
- Cd200 (CD200 molecule)
- Trp53 (transformation related protein 53)
- Dkc1 (dyskeratosis congenita 1, dyskerin)
- Nmnat3 (nicotinamide nucleotide adenylyltransferase 3)
- Sos1 (SOS Ras/Rac guanine nucleotide exchange factor 1)
- Akap12 (A kinase anchor protein 12)
- Procr (protein C receptor, endothelial)
- Sh3bp2 (SH3-domain binding protein 2)
- Flt3 (FMS-like tyrosine kinase 3)
- Psmb10 (proteasome (prosome, macropain) subunit, beta type 10)
- Rasa3 (RAS p21 protein activator 3)
- Prkag1 (protein kinase, AMP-activated, gamma 1 non-catalytic subunit)
- Pcsk1 (proprotein convertase subtilisin/kexin type 1)
- Mybl1 (Myb proto-oncogene like 1)
- Dcc (DCC netrin 1 receptor)
- Nfkb2 (nuclear factor of kappa light polypeptide gene enhancer in B cells 2, p49/p100)
- Ptprc (protein tyrosine phosphatase receptor type C)
- Slc4a4 (solute carrier family 4 (anion exchanger), member 4)
- Uros (uroporphyrinogen III synthase)
- Prf1 (perforin 1 (pore forming protein))
- Phf20 (PHD finger protein 20)
- Vhl (von Hippel-Lindau tumor suppressor)
- Ttc7 (tetratricopeptide repeat domain 7)
- Pgm3 (phosphoglucomutase 3)
- Cpox (coproporphyrinogen oxidase)
- Fads2 (fatty acid desaturase 2)
- Tnf (tumor necrosis factor)
- Prkab1 (protein kinase, AMP-activated, beta 1 non-catalytic subunit)
- Tnip1 (TNFAIP3 interacting protein 1)
- Stim1 (stromal interaction molecule 1)
- Lyn (Lyn proto-oncogene, Src family tyrosine kinase)
- Nabp2 (nucleic acid binding protein 2)
- Cbl (Cbl proto-oncogene)
- Tnfsf11 (tumor necrosis factor (ligand) superfamily, member 11)
- Sell (selectin, lymphocyte)
- Asl (argininosuccinate lyase)
- Ripk1 (receptor (TNFRSF)-interacting serine-threonine kinase 1)
- Zfpm1 (zinc finger protein, multitype 1)
- Ggct (gamma-glutamyl cyclotransferase)
- Asxl1 (ASXL transcriptional regulator 1)
- Col10a1 (collagen, type X, alpha 1)
- Lamp2 (lysosomal-associated membrane protein 2)
- Irf8 (interferon regulatory factor 8)
- Gstk1 (glutathione S-transferase kappa 1)
- Tpp2 (tripeptidyl peptidase II)
- Slc7a7 (solute carrier family 7 (cationic amino acid transporter, y+ system), member 7)
- Ptpn2 (protein tyrosine phosphatase, non-receptor type 2)
- Relb (Relb proto-oncogene, NFKB subunit)
- Sf3b1 (splicing factor 3b, subunit 1)
- Spi1 (Spi-1 proto-oncogene)
- Foxp3 (forkhead box P3)
- Bcl3 (B cell leukemia/lymphoma 3)
- B3gnt5 (UDP-GlcNAc:betaGal beta-1,3-N-acetylglucosaminyltransferase 5)
- Chd2 (chromodomain helicase DNA binding protein 2)
- Wipf1 (WAS/WASL interacting protein family, member 1)
- Ggt1 (gamma-glutamyltransferase 1)
- Bnip3l (BCL2/adenovirus E1B interacting protein 3-like)
- Hbb (hemoglobin beta chain complex)
- Myb (Myb proto-oncogene, transcription factor)
- Lgals2 (lectin, galactose-binding, soluble 2)
- Sptb (spectrin beta, erythrocytic)
- Socs1 (suppressor of cytokine signaling 1)
- Hbb-b1 (hemoglobin, beta adult major chain)
- Prdx2 (peroxiredoxin 2)
- Il10 (interleukin 10)
- Hk1 (hexokinase 1)
- Il2 (interleukin 2)
- Ikzf1 (IKAROS family zinc finger 1)
- Kif15 (kinesin family member 15)
